Relations of Homo sapiens MIR1301 in curated interaction databases, through Pathway Commons

MIR1301 interacts with RIGI (BioGRID) [PMID 32513696].